Set: Epilepsy, Rolandic
Species: Homo sapiens
Database: Enrichr library DisGeNET
Set type: genes associated with a disease
Resource: https://www.disgenet.org

Genes (31):
ADAMTS4 ASAH1 ATP1A2 CNTNAP2 CPA6 CSTB CTSB DEPDC5 DISC1 ECT ELP4 GABRG2 GRIN2A KCNQ2 KCNQ3 MDGA2 PRRT2 RBFOX1 RBFOX2 RBFOX3 RELN SCN1B SEMA3C SHANK3 SLC6A1
SNIP1 SPTAN1 SRPX2 STRADA SZT2 WWOX
